VATER/VACTERL ASSOCIATION
Homo sapiens, DisGeNET, all sources

UMLS: C4225671
Class: Disease or Syndrome

Score 0.3 or more (2):
TRAP1, HOXD13

Score 0.1 to 0.3 (1):
FOXF1

Score below 0.1, mostly text-mined (5):
- ZIC3 (Zic family zinc finger 3)
- FGF8 (fibroblast growth factor 8)
- GPR35 (G protein-coupled receptor 35)
- TEF (TEF transcription factor, PAR bZIP family member)
- PTF1A (pancreas associated transcription factor 1a)
